Organism: Danio rerio
Source: Alliance of Genome Resources curated wild-type expression
Aspect: zebrafish anatomy

Genes expressed here (2):
- cdt1 (chromatin licensing and DNA replication factor 1): (Zygote:1-cell, RNA in situ) PMID:37961805
- ddx4 (DEAD-box helicase 4): (Cleavage:4-cell, RNA in situ) PMID:35532311

Further genes annotated to more specific terms (119):
- amotl2a (angiomotin like 2a)
- aox5 (aldehyde oxidase 5)
- atoh8 (atonal bHLH transcription factor 8)
- atp11a (ATPase phospholipid transporting 11A)
- bace2 (beta-secretase 2)
- bmp2b (bone morphogenetic protein 2b)
- bmp4 (bone morphogenetic protein 4)
- bmp7a (bone morphogenetic protein 7a)
- cax1 (cation/H+ exchanger protein 1)
- cdh1 (cadherin 1, type 1, E-cadherin (epithelial))
- cdh6 (cadherin 6)
- cdx4 (caudal type homeobox 4)
- chrd (chordin)
- chrna4b (cholinergic receptor, nicotinic, alpha 4b)
- cited4b (Cbp/p300 interacting transactivator with ED-rich tail 4b)
- crestin (crestin)
- csf1ra (colony stimulating factor 1 receptor, a)
- ctsba (cathepsin Ba)
- dacha (dachshund a)
- dachc (dachshund c)
- dact3a (dishevelled binding antagonist of beta catenin 3a)
- dct (dopachrome tautomerase)
- dlx2a (distal-less homeobox 2a)
- dlx2b (distal-less homeobox 2b)
- dlx3b (distal-less homeobox 3b)
- ebf2 (EBF transcription factor 2)
- efnb2a (ephrin B2a)
- egr2b (early growth response 2b)
- etv4 (ETS variant transcription factor 4)
- eve1 (even-skipped-like1)
- foxd3 (forkhead box D3)
- foxi1 (forkhead box i1)
- fscn1a (fascin actin-bundling protein 1a)
- gata2a (GATA binding protein 2a)
- gch2 (GTP cyclohydrolase 2)
- gdf6a (growth differentiation factor 6a)
- gjb8 (gap junction protein beta 8)
- hand2 (heart and neural crest derivatives expressed 2)
- hdac4 (histone deacetylase 4)
- hes4 (hes family bHLH transcription factor 4)
- hhip (hedgehog interacting protein)
- hoxa2b (homeobox A2b)
- hoxb1a (homeobox B1a)
- hoxb2a (homeobox B2a)
- hoxb3a (homeobox B3a)
- id2a (inhibitor of DNA binding 2a)
- id3 (inhibitor of DNA binding 3)
- irx1b (iroquois homeobox 1b)
- irx7 (iroquois homeobox 7)
- itga5 (integrin subunit alpha 5)
- jag1b (jagged canonical Notch ligand 1b)
- kita (KIT proto-oncogene, receptor tyrosine kinase a)
- kitlga (kit ligand a)
- larp7 (La ribonucleoprotein 7, transcriptional regulator)
- lats2 (large tumor suppressor kinase 2)
- lbh (LBH regulator of WNT signaling pathway)
- lef1 (lymphoid enhancer binding factor 1)
- lratb.1 (lecithin retinol acyltransferase b, tandem duplicate 1)
- mafba (MAF bZIP transcription factor Ba)
- mef2ca (myocyte enhancer factor 2ca)
- meis3 (myeloid ecotropic viral integration site 3)
- mepcea (methylphosphate capping enzyme a)
- mitfa (melanocyte inducing transcription factor a)
- msx1b (muscle segment homeobox 1b)
- msx3 (muscle segment homeobox 3)
- nes (nestin)
- neurog1 (neurogenin 1)
- nf2a (NF2, moesin-ezrin-radixin like (MERLIN) tumor suppressor a)
- nf2b (NF2, moesin-ezrin-radixin like (MERLIN) tumor suppressor b)
- nr2f1b (nuclear receptor subfamily 2, group F, member 1b)
- nr2f2 (nuclear receptor subfamily 2, group F, member 2)
- nr2f5 (nuclear receptor subfamily 2, group F, member 5)
- nrp1a (neuropilin 1a)
- nrp1b (neuropilin 1b)
- nrp2a (neuropilin 2a)
- nrp2b (neuropilin 2b)
- osr1 (odd-skipped related transcription factor 1)
- pax3a (paired box 3a)
- pax7a (paired box 7a)
- pax7b (paired box 7b)
- pdgfra (platelet-derived growth factor receptor, alpha polypeptide)
- pdgfrb (platelet-derived growth factor receptor, beta polypeptide)
- pnp4a (purine nucleoside phosphorylase 4a)
- pou5f3 (POU domain, class 5, transcription factor 3)
- prkar1aa (protein kinase, cAMP-dependent, regulatory, type I, alpha (tissue specific extinguisher 1) a)
- prrc1 (proline-rich coiled-coil 1)
- rab32a (RAB32a, member RAS oncogene family)
- rab38a (RAB38a, member RAS oncogene family)
- raraa (retinoic acid receptor, alpha a)
- rarga (retinoic acid receptor gamma a)
- rgs2 (regulator of G protein signaling 2)
- rnf41 (ring finger protein 41)
- rpe65b (retinoid isomerohydrolase RPE65 b)
- sema3d (sema domain, immunoglobulin domain (Ig), short basic domain, secreted, (semaphorin) 3D)
- snai1b (snail family zinc finger 1b)
- snai2 (snail family zinc finger 2)
- sod2 (superoxide dismutase 2, mitochondrial)
- sox10 (SRY-box transcription factor 10)
- sox9a (SRY-box transcription factor 9a)
- sox9b (SRY-box transcription factor 9b)
- st3gal4 (ST3 beta-galactoside alpha-2,3-sialyltransferase 4)
- sumo1 (small ubiquitin like modifier 1)
- sumo2b (small ubiquitin like modifier 2b)
- sumo3a (small ubiquitin like modifier 3a)
- tars2 (threonyl-tRNA synthetase 2, mitochondrial)
- tfap2a (transcription factor AP-2 alpha)
- tfap2e (transcription factor AP-2 epsilon)
- tfec (transcription factor EC)
- tgfb3 (transforming growth factor, beta 3)
- tgfbi (transforming growth factor, beta-induced)
- tncb (tenascin Cb)
- trpm1b (transient receptor potential cation channel, subfamily M, member 1b)
- trpm3 (transient receptor potential cation channel, subfamily M, member 3)
- twist1a (twist family bHLH transcription factor 1a)
- twist1b (twist family bHLH transcription factor 1b)
- wnt5a (wingless-type MMTV integration site family, member 5a)
- xdh (xanthine dehydrogenase)
- znf365 (zinc finger protein 365)
- zranb2 (zinc finger, RAN-binding domain containing 2)

Structure: embryonic cell
A cell of the embryo.
Identifier: ZFA:0007089
Parent terms: is a cell
Child terms with annotated genes: early embryonic cell (17); neural crest cell (102)
